GO term: interleukin-1 receptor binding
Species: Rattus norvegicus
Database: Gene Ontology annotations
Description: Binding to an interleukin-1 receptor.
Identifier: GO:0005149
Parent terms: is a cytokine receptor binding; is a growth factor receptor binding
Child terms with annotated genes: interleukin-1, type I receptor binding (2); interleukin-1, type II receptor binding (1)
Aspect: molecular function
Evidence codes: IDA direct assay; IEA electronic annotation; IPI physical interaction; ISO sequence orthology; TAS traceable author statement

Genes annotated directly (9):
- Grin2b (glutamate ionotropic receptor NMDA type subunit 2B): enables, IPI with Il1r1 PMID:21314939
- Il1rap (interleukin 1 receptor accessory protein): enables, IPI with Il1r1 PMID:21314939; TAS PMID:8964912
- Il1rn (interleukin 1 receptor antagonist): enables, IDA PMID:1834644; IEA; ISO
- Irak1 (interleukin-1 receptor-associated kinase 1): enables, ISO
- Irak4 (interleukin-1 receptor-associated kinase 4): enables, IEA; ISO
- Myd88 (MYD88, innate immune signal transduction adaptor): enables, IPI with Il1r1 PMID:21314939; IEA; ISO
- Tlr5 (toll-like receptor 5): enables, ISO
- Tlr9 (toll-like receptor 9): enables, IEA; ISO
- Trip6 (thyroid hormone receptor interactor 6): enables, IEA; ISO

Genes annotated directly: enables, IEA (6):
- Il1a (interleukin 1 alpha)
- Il1b (interleukin 1 beta)
- Il1f10 (interleukin 1 family member 10)
- Il36a (interleukin 36, alpha)
- Il36b (interleukin 36, beta)
- Il36rn (interleukin 36 receptor antagonist)

Further genes annotated to more specific terms (1):
Tollip
